Phenotype: embryonic telson
Species: Drosophila melanogaster
Database: FlyBase phenotype annotations (phenotypic class, or the anatomical structure affected)
Description: Any telson of the embryo.
Identifier: FBbt:00000184
Parent terms: is a telson; part of embryonic abdomen
Child terms with annotated genes: embryonic abdominal segment 9 (22); embryonic abdominal segment 10 (18); embryonic abdominal segment 11 (17)

Genes whose perturbation gives this phenotype (3):
- fs(1)N (female sterile (1) Nasrat): fs(1)N<12> PMID:1651183
- tor (torso): tor<rv66> PMID:2385293; tor<rv66> PMID:8458578
- tsl (torso-like): tsl<3> PMID:2385293

Further genes annotated to more specific terms (21):
Abd-B, alb, bcd, esc, ix, kni, nanos, osk, Pc, Pcl, psq, pum, put, Raf, rl, salm, stau, swa, tud, vas, vls
